Disease: iron metabolism disease
Species: Homo sapiens
Database: Alliance of Genome Resources disease annotations
Description: Disorders in the processing of iron in the body: its absorption, transport, storage, and utilization. (From Mosby's Medical, Nursing, & Allied Health Dictionary, 4th ed)
Identifier: DOID:2351
Synonyms: disorder of iron metabolism; iron disorder; iron metabolism disorder; iron metabolism disorders
Parent terms: is a mineral metabolism disease
Child terms with annotated genes: aceruloplasminemia (1); neurodegeneration with brain iron accumulation (20); iron deficiency anemia (24); Hyperferritinemia (1); Iron Overload (14)
Evidence codes: IAGP association of genotype and phenotype; IDA direct assay; IEA electronic annotation

Associated genes (18):
- ATP2A2 (ATPase sarcoplasmic/endoplasmic reticulum Ca2+ transporting 2): implicated via orthology, IEA based on Atp2a2 (Rno)
- BMP6 (bone morphogenetic protein 6): implicated, IAGP
- ENTPD1 (ectonucleoside triphosphate diphosphohydrolase 1): marker via orthology, IEA based on Entpd1 (Rno)
- FTH1 (ferritin heavy chain 1): implicated, IAGP PMID:11389486
- FTL (ferritin light chain): implicated, IAGP
- FXN (frataxin): implicated via orthology, IEA based on YFH1 (Sce)
- GGT1 (gamma-glutamyltransferase 1): marker via orthology, IEA based on Ggt1 (Rno)
- GGT2P (gamma-glutamyltransferase 2, pseudogene): marker via orthology, IEA based on Ggt1 (Rno)
- GGT3P (gamma-glutamyltransferase 3 pseudogene): marker via orthology, IEA based on Ggt1 (Rno)
- GPX1 (glutathione peroxidase 1): implicated, IDA PMID:16317757
- GSTM1 (glutathione S-transferase mu 1): implicated, IAGP PMID:19838709
- GSTT1 (glutathione S-transferase theta 1): implicated, IAGP PMID:19838709
- HAMP (hepcidin antimicrobial peptide): implicated, IAGP PMID:19734422 | marker via orthology, IEA based on Hamp (Rno)
- HFE (homeostatic iron regulator): implicated, IAGP PMID:11869934; IAGP PMID:14636644
- IREB2 (iron responsive element binding protein 2): marker via orthology, IEA based on Ireb2 (Rno)
- MAPT (microtubule associated protein tau): implicated via orthology, IEA based on Mapt (Rno)
- SLC11A2 (solute carrier family 11 member 2): implicated, IAGP PMID:15459009
- STAB1 (stabilin 1): implicated, IAGP

Shown not to apply (1):
- HFE : not implicated, IAGP PMID:10895137; IAGP PMID:14636644

Further genes annotated to more specific terms (46):
ALAD ALAS2 APP ATP7A B2M BCS1L BMP2 C19orf12 C1QA COASY CP CRAT CRP CST3 DCAKD FN1 GSR HJV HMOX1 HP IL6 ITGA2 KAT5 MB NDUFAB1
PANK1 PANK2 PANK3 PANK4 PLA2G6 PON1 PPCDC REPS1 SLC11A1 SLC40A1 SLC4A1 SNCA SNCB SNCG TF TFR2 TFRC TNF WDR45 WIPI1 WIPI2
